microRNA set: 19390579
Species: Homo sapiens
Database: miEAA, miRBase Pubmed precursor

microRNAs (6):
- hsa-mir-548q
- hsa-mir-2114
- hsa-mir-2117
- hsa-mir-449c
- hsa-mir-2115
- hsa-mir-2116
